# peroxisome fission

Organism: Homo sapiens
Source: Harmonizome dataset GO Biological Process Annotations 2025
Set type: biological process
Association: gene-biological process associations from curated gene annotations
Measurement: association by literature curation

The division of a mature peroxisome within a cell to form two or more separate peroxisome compartments. (Gene Ontology, GO_0016559)

Genes (11):
ACOT8 ACOX1 DNM1L FIS1 MED12 MFF PEX11A PEX11B PEX11G PEX19 SEC16B

Link: http://amigo.geneontology.org/amigo/term/GO:0016559
